# acetyl-CoA biosynthetic process

Organism: Pseudomonas aeruginosa PAO1
Source: Gene Ontology annotations
Aspect: biological process
Evidence codes: IBA biological aspect of ancestor; IEA electronic annotation

The chemical reactions and pathways resulting in the formation of acetyl-CoA, a derivative of coenzyme A in which the sulfhydryl group is acetylated.

Genes annotated directly (5):
- ackA (acetate kinase): involved in, IEA
- acsA1: involved in, IEA; IBA
- acsB (acetyl-CoA synthetase): involved in, IEA; IBA
- PA2555 (AMP-binding protein): involved in, IBA
- pta (phosphate acetyltransferase): involved in, IEA

Further genes annotated to more specific terms (3):
- PA3417 (pyruvate dehydrogenase E1 component subunit alpha)
- aceF (dihydrolipoamide acetyltransferase)
- PA4150 (dehydrogenase E1 component)

Identifier: GO:0006085
Synonyms: acetyl-CoA anabolism; acetyl-CoA biosynthesis; acetyl-CoA formation; acetyl-CoA synthesis
Parent terms: is a acetyl-CoA metabolic process; is a acyl-CoA biosynthetic process
Child terms with annotated genes: pyruvate decarboxylation to acetyl-CoA (3)
